# PC(22:0/24:1(15Z))

Organism: Homo sapiens
Source: Harmonizome dataset HMDB Metabolites of Enzymes
Set type: metabolite
Association: protein-metabolite associations by manual literature curation
Measurement: association by literature curation

Genes (77):
ABCB4 APOA5 ARFGAP1 ATP10A ATP10B ATP10D ATP11A ATP11B ATP11C ATP8A1 ATP8A2 ATP8B1 ATP8B2 ATP8B3 ATP8B4 ATP9A BDH1 CEPT1 CHKA CHPT1 CLC LCAT LPCAT1 LPCAT2 LPCAT3
LRAT LYPLA1 LYPLA2 MOGAT2 PCTP PCYT1A PCYT1B PEBP1 PEBP4 PEMT PITPNA PITPNB PITPNM1 PITPNM2 PITPNM3 PLA2G10 PLA2G12A PLA2G12B PLA2G15 PLA2G1B PLA2G2A PLA2G2C PLA2G2D PLA2G2E PLA2G2F
PLA2G3 PLA2G4A PLA2G4B PLA2G4C PLA2G4D PLA2G4E PLA2G4F PLA2G5 PLA2G6 PLB1 PLCD3 PLD1 PLD2 PLD3 PLD4 PLD6 PLSCR1 PLSCR2 PLSCR3 PLSCR4 PLSCR5 PLTP PNPLA6 PTDSS1 SCGB1A1
SGMS1 SGMS2

Link: http://www.hmdb.ca/metabolites/HMDB08553
